# Prostate-endothelial cell

Organism: Homo sapiens
Source: Harmonizome dataset Tabula Sapiens Gene-Cell Associations
Set type: cell type
Association: gene-cell type associations by differential expression of gene across cell types
Measurement: gene expression by RNA-seq

endothelial cell from prostate associated with CL_0000115 (Tabula Sapiens)

Genes (100):
CYP26B1 CCL23 PDE7B ENPP2 LIFR EGFL7 EFCC1 APOLD1 MMRN1 TIAM1 TSPAN7 FLT1 NOTCH4 DNM3 PIK3R3 PTPRB KCNN3 XKR5 JAM2 STARD8 EPAS1 RUNDC3B PDE2A ARL15 PLK2
DLL4 GPM6A GBP4 ABCB1 KDR EXOC3L2 ENG TMEM204 PODXL SNRK FLT4 LDB2 CLEC14A GALNT18 TSC22D1 SYT15 RPGR CCL14 PECAM1 F8 ARAP3 ARHGEF3 EMCN ABCG2 SHE
GIMAP8 KCNC4 ITGA9 LRRC1 OLFM1 GIMAP6 CNTNAP3B NEDD9 ZNF366 CPLX1 AFAP1L2 NOSTRIN VWF TMEM255B MCF2L THSD7A GIMAP4 TACR1 SEC14L1 SPRY1 CEACAM1 PLVAP LRRC32 ZNF792 LMO2
RAPGEF4 TMEM44 DOCK4 SLCO2A1 NUAK1 ADCY4 THSD1 ZNF347 MAPK11 EFNB2 FGD5 HLA-E USHBP1 GIMAP7 CYYR1 RAMP3 LAYN TOX2 ERG HYAL2 BMX NPDC1 TMCC3 ITIH5 TGFBR2
